DNA topoisomerase type II (double strand cut, ATP-hydrolyzing) activity
Candida dubliniensis CD36, Gene Ontology annotations

Catalysis of a DNA topological transformation by transiently cleaving a pair of complementary DNA strands to form a gate through which a second double-stranded DNA segment is passed, after which the severed strands in the first DNA segment are rejoined, driven by ATP hydrolysis. The enzyme changes the linking number in multiples of 2.

Identifier: GO:0003918
Synonyms: DNA topoisomerase type II activity
Parent terms: is a DNA topoisomerase activity; is a ATP-dependent activity, acting on DNA
Aspect: molecular function
Evidence codes: IEA electronic annotation

Genes annotated directly (1):
- SPO11 (Spo11p): enables, IEA
